Organism: Homo sapiens
Source: DisGeNET, all sources
Class: Neoplastic Process

Score below 0.1, mostly text-mined (12):
SMARCB1, IDH2, ERGIC1, CCND1, CDKN2A, IDH1, KIT, SOX10, TP53, MIRLET7D, MIR21, H3P10

Disease: paranasal sinus and nasal cavity cancer
UMLS: C1710095
